Regulator: HDAC10 (histone deacetylase 10)
Species: Homo sapiens
Database: RegNetwork

Targets (4):
HDAC2, HDAC3, NCOR2, TXNIP
